Gene set: TCC-PAN2
Species: Homo sapiens
Database: Enrichr library DepMap WG CRISPR Screens Broad CellLines 2019
Set type: genes whose CRISPR knockout reduces the fitness of a cancer cell line
Resource: https://depmap.org/

Genes (410):
FOXC2, MMP25, SPAG5, SCAF4, TRAF2, ZC3HC1, PHF23, AAAS, FSAF1, IPO5, PIAS1, IGF1R, HAO2, STRA13, SLC20A1, SNRPA, GNPNAT1, NCOA4, MMP17, GPR179, CPAP, BRD8, SLC35G6, RFFL, CTBP2,
SIVA1, UBE2S, HAPLN4, FOSL1, GPX2, BCAN, ZNF696, VCPIP1, PGM3, PRKAR1A, DOLPP1, RHBDL1, SLBP, H2BC18, CCDC78, STN1, FUBP1, CARM1, MZF1, YJEFN3, BORCS8, ACD, LCN6, POC1A, CTAGE9,
WDR62, NSRP1, CEP135, H4C12, LAMTOR1, GOLGA6L6, FRG2C, SOX10, PDCD6IP, UBE2O, LARP4, DMKN, CEACAM16, MSRB1, ASPM, DPF2, PIGS, TWF1, NMNAT1, API5, ZNF174, EPC2, ADSS2, AHCYL1, PIK3CA,
LIN52, MBD3L2, PAICS, EAPP, DDRGK1, FADD, DNAJB6, POM121C, CNOT10, BICDL2, LYPD2, TVP23C, HNRNPD, MOK, HNF4A, PEX1, RFC1, GPR137C, BHLHE41, WDR83, KIFC1, C19orf25, PDK2, SYT15, SLX9,
MPI, CDCA3, CS, CBFB, DPY30, OGDH, KCTD10, IPPK, MSL1, PAQR4, GART, MRPL1, KRTAP5-9, ELMO2, TEAD3, CHTOP, UFSP2, RRAGC, PTDSS1, DPPA5, C19orf38, POLE3, FAAP24, ID1, CTC1,
SLC3A2, CDS2, KRTAP10-9, DNAAF5, HAPLN2, DYRK1A, TIMM17A, ZBTB7A, USP17L5, CRK, ZC3H3, PTPN1, CPD, PXN, MAD2L1BP, TRIM49C, STK11, MYRF, ICMT, CNOT11, ABCG1, DBNDD1, DPH1, NAMPT, SDHAF1,
KREMEN2, KLF7, WDR83OS, TIAL1, CCDC144NL, OR2A1, LARP1, ZNHIT1, NCOR2, RPIA, TREML2, YME1L1, SAP130, KHSRP, ISYNA1, UPF3A, WWTR1, RHBDF1, C8orf33, LUC7L2, RRAGA, DNASE1, EAF1, ADAT3, RAF1,
AP3B1, UBAP2L, ARMC5, NPIPB6, ASF1B, KMT2D, MED31, LCMT1, TRIP13, ZNF506, FOXM1, OR1E2, KIF15, TMEM240, BTF3, PSENEN, LTB4R2, CDK4, ITGB5, ATMIN, ILK, GNG13, ATP5MG, DAXX, REEP1,
STAMBP, HEATR3, BRAT1, UGP2, FGFR1OP2, NUP37, SSBP4, SLC25A22, ATP5PB, FAAP100, WRAP53, CNPY2, LINC02875, CLPS, CEP97, NUP58, STT3A, HNF1A, FECH, ATIC, ANKRD11, GTF2F1, CHAMP1, LIAS, TRMT6,
PGBDF, RBM18, ASH1L, HMOX2, SP1, MTHFD1, RHEB, STUB1, CORO7, MRPL51, FCGR1BP, FOXK1, ESCO2, UCN, MEX3A, NXT1, TMEM82, LIMS1, RHPN1, COIL, PDCL, CYFIP1, FURIN, DYNC1LI2, PNISR,
GABPB1, MEAF6, OST4, RSAD1, SNRPB2, DPH2, MINDY1, SERF2, CWF19L1, AMD1, ITPK1, CHLSN, NME2, PMM2, ATP5MC1, ELAVL1, ZNF24, P2RX2, MGAT1, TYW1B, KRTDAP, H2BC10, DCPS, EFR3A, DAZAP1,
WASF2, CSH2, GGNBP2, NEMF, HEXIM1, UBE2Z, SP2, MMACHC, ADAR, MTR, TBL1XR1, TEPSIN, SOX15, UXS1, UBALD1, INO80B, RAC3, MKI67, BMAL2, CAB39, VPS45, FPGS, CASKIN2, SLX4, NSMCE4A,
MED24, ZNF629, FAAP20, TAF13, ALDH18A1, SREBF1, RFK, RDM1, SMARCA5, BRPF1, UTP6, CENPP, EPC1, RAB10, TYMS, TPM4, H1-4, COP1, ESPN, BOD1L1, WBP4, SLC2A1, WRN, CPAMD8, FOXL2,
FLII, SMG8, CD2BP2, WBP1L, CRAMP1, UFC1, KIF22, KRAS, SLC25A18, PRKCZ, FBXL18, DOCK5, VAC14, ACLY, HCFC1R1, LIN7C, AGO2, PPCDC, TFAP4, GFPT1, DDN, SPDYE1, NUDT16L1, AP1G2, TBC1D28,
VASP, DOCK6, DET1, SGCA, PGPEP1, CSDE1, DDX19B, GAS2L2, ODR4, BRD2, GNB2, DGCR8, DROSHA, RBX1, CHTF18, RNASEH2A, PDS5A, BAZ1B, KRTAP19-3, ZNF469, INTS12, ZNF133, PALB2, ARMC6, ITGAV,
ATG9A, ATP5F1A, TRNP1, CEP152, RBSN, UCHL5, LSM10, GOLGA6L10, EIF3J, XYLT2, UAP1, PRODH, GLIS2, CHST8, NME3, ANHX, TAX1BP1, TSSK6, DIDO1, UBE2C, DLGAP5, BPTF, SAMD4B, CEP68, LCN10,
OTX1, PFAS, JUNB, H2AC18, H2AC14, PYCR1, TSC22D2, SUDS3, KDSR, CRIPT
